# kunitz

Organism: Homo sapiens
Source: Harmonizome dataset GeneRIF Biological Term Annotations
Set type: biological term
Association: gene-biological term associations from literature-supported statements describing functions of genes
Measurement: association by literature curation

Genes (17):
- TRPV1 (transient receptor potential cation channel subfamily V member 1)
- APP (amyloid beta precursor protein)
- HGFAC (HGF activator)
- F10 (coagulation factor X)
- LRP1 (LDL receptor related protein 1)
- PROS1 (protein S)
- F11 (coagulation factor XI)
- EPPIN (epididymal peptidase inhibitor)
- TFPI2 (tissue factor pathway inhibitor 2)
- PRSS3 (serine protease 3)
- SPINT1 (serine peptidase inhibitor, Kunitz type 1)
- SPINT2 (serine peptidase inhibitor, Kunitz type 2)
- WFIKKN1 (WAP, follistatin/kazal, immunoglobulin, kunitz and netrin domain containing 1)
- SERPINE2 (serpin family E member 2)
- TFPI (tissue factor pathway inhibitor)
- MMP8 (matrix metallopeptidase 8)
- SPINT3 (serine peptidase inhibitor, Kunitz type 3)
